MP:0002115 abnormal limb bone morphology
Mus musculus, Enrichr library MGI Mammalian Phenotype 2017

Set type: genes associated with a phenotype

Genes (34):
Atp7a, Bmpr1b, Cbfb, Cdkn1c, Chsy1, Col1a1, Col2a1, Cyp26b1, Cyp51, Dym, En1, Fgf18, Flnb, Foxc1, Gas1, Gdf5, Gli3, Gusb, Hapln1, Hoxa13, Npr3, Pbx1, Phex, Recql4, Shh,
Slc30a5, Smpd3, Tbx15, TP63, Ttc21b, Twist1, Twsg1, Vcp, Zic2
